GO term: negative regulation of translational frameshifting
Species: Drosophila melanogaster
Database: Gene Ontology annotations
Description: Any process that stops, prevents or reduces the frequency, rate or extent of translational frameshifting.
Identifier: GO:2001125
Parent terms: is a negative regulation of translational elongation; is a regulation of translational frameshifting
Regulates: negatively regulates translational frameshifting
Aspect: biological process
Evidence codes: IBA biological aspect of ancestor

Genes annotated directly (1):
- Rack1 (Receptor of activated protein kinase C 1): involved in, IBA
